positive regulation of hippocampal neuron apoptotic process
Mus musculus, Gene Ontology annotations

Any process that activates or increases the frequency, rate or extent of cell death by apoptotic process in hippocampal neurons.

Identifier: GO:0110090
Parent terms: is a positive regulation of neuron apoptotic process; is a regulation of hippocampal neuron apoptotic process
Regulates: positively regulates hippocampal neuron apoptotic process
Aspect: biological process
Evidence codes: IEA electronic annotation; ISO sequence orthology

Genes annotated directly (5):
- Lcn2 (lipocalin 2): involved in, ISO; IEA
- Ptger2 (prostaglandin E receptor 2 (subtype EP2)): involved in, ISO; IEA
- Ptgs2 (prostaglandin-endoperoxide synthase 2): involved in, ISO
- Ar (androgen receptor): involved in, ISO
- Ptger4 (prostaglandin E receptor 4 (subtype EP4)): involved in, ISO
